hereditary spastic paraplegia 30B
Homo sapiens, Rat Genome Database disease ontology annotations

A hereditary spastic paraplegia 30 that has material basis in homozygous mutation in the KIF1A gene on chromosome 2q37.

Identifier: DOID:0070646
Synonyms: autosomal recessive spastic paraplegia 30; autosomal recessive spastic paraplegia 30B; SPG30B
Parent terms: is a autosomal recessive disease; is a hereditary spastic paraplegia 30
Evidence codes: EXP inferred from experiment; IAGP association of genotype and phenotype

Genes annotated directly (1):
- KIF1A (kinesin family member 1A): EXP from CTD; IAGP from ClinVar; IAGP from OMIM; 2 more
